calcium/calmodulin-dependent protein kinase activity
Candida albicans SC5314, Gene Ontology annotations

Calmodulin-dependent catalysis of the reactions: ATP + a protein serine = ADP + protein serine phosphate; and ATP + a protein threonine = ADP + protein threonine phosphate. This activity require the presence of calcium-bound calmodulin.

Identifier: GO:0004683
Synonyms: Ca2+/CaM-dependent kinase activity; calcium- and calmodulin-dependent protein kinase activity; calmodulin regulated protein kinase activity; calmodulin-dependent protein kinase activity
Parent terms: is a protein serine/threonine kinase activity
Aspect: molecular function
Evidence codes: IBA biological aspect of ancestor

Genes annotated directly (2):
- CMK1 (protein kinase): enables, IBA
- CMK2 (calmodulin-dependent protein kinase): enables, IBA
